GPBP1 (Homo sapiens): relations recorded in MSigDB transcription factor motif sets

GPBP1 has its expression controlled by ATF2; ATF3; ATF6; CEBPG; CREB1; CRX; E2F1; E2F4; E4F1; FOXC1; FOXO4; GATA1; GATA2; GATA6; GFI1; GTF3A; HSF1; HSF2; JUN; LEF1; MAZ; NFIL3; NR3C1; PITX2; POU2F1.
GPBP1 has its expression controlled by REL; RELA; REPIN1; SP1; SPZ1; SRF; STAT5A; TCF3; TFAP2C; TFAP4; TFDP1; TFDP2; VDR; YY1.